# MP:0008329 decreased somatotroph cell number

Organism: Mus musculus
Source: Enrichr library MGI Mammalian Phenotype 2017
Set type: genes associated with a phenotype

Genes (11):
- Wnt4 (WNT family member 4)
- Smpd3 (sphingomyelin phosphodiesterase 3, neutral)
- Cga (glycoprotein hormones, alpha subunit)
- Egr1 (early growth response 1)
- Ghrhr (growth hormone releasing hormone receptor)
- Sox2 (SRY (sex determining region Y)-box 2)
- Lep (leptin)
- Pax8 (paired box 8)
- Slc6a3 (solute carrier family 6 (neurotransmitter transporter, dopamine), member 3)
- Drd2 (dopamine receptor D2)
- Pitx2 (paired-like homeodomain transcription factor 2)
